Organism: Homo sapiens
Source: Enrichr library Elsevier Pathway Collection
Set type: genes taking part in a curated pathway
Resource: http://www.transgene.ru/disease-pathways/

Genes (22):
CDK1, CNTF, CNTN2, CYCS, CYLD, GABARAP, GRM1, GRM5, GTF3A, HTT, IKBKG, MAP1LC3A, MYO6, NTF3, OPTN, PLK1, PPP1R12A, RAB8A, RIPK1, TAX1BP1, TBC1D17, TBK1

Set: OPTN Associated Glaucoma
